3'-phosphoadenosine 5'-phosphosulfate transmembrane transporter activity
Arabidopsis thaliana, Gene Ontology annotations

Enables the transfer of 3'-phosphoadenosine 5'-phosphosulfate, a naturally occurring mixed anhydride synthesized from adenosine 5'-phosphosulfate, from one side of a membrane to the other.

Identifier: GO:0046964
Synonyms: 3'-phosphoadenosine 5'-phosphosulphate transporter activity; adenosine 3'-phosphate 5'-phosphosulfate transmembrane transporter activity; PAPS transporter activity
Parent terms: is a adenine nucleotide transmembrane transporter activity; is a purine ribonucleotide transmembrane transporter activity; is a sulfur compound transmembrane transporter activity
Aspect: molecular function
Evidence codes: IBA biological aspect of ancestor

Genes annotated directly: enables, IBA (4):
AT5G59740, UTR2, AT1G12600, UTR5
